GAD Gene-Disease Associations
Organism: Homo sapiens
Source: Harmonizome
Gene-disease associations curated from genetic association studies

birth weight; fetal growth retardation; prenatal exposure delayed effects: CYP17A1
  disease cluster belonging to disease group unknown (Genetic Association Database)
severe malaria: CR1, FCGR2A, IFNAR1, IL1A
  disease cluster belonging to disease group infection (Genetic Association Database)
adenocarcinoma; carcinoma, adenosquamous; carcinoma, squamous cell; esophageal neoplasms; lymphatic metastasis: BIRC5
  disease cluster belonging to disease group cancer (Genetic Association Database)
cleft lip; cleft palate; dental enamel hypoplasia; enamel, hypoplastic: WNT11, WNT3, WNT5A, WNT8A, WNT9B
  disease cluster belonging to disease group developmental (Genetic Association Database)
plasma total and ldl-apolipoprotein b: PPARA
  disease cluster belonging to disease group metabolic (Genetic Association Database)
cerebral amyloid angiopathy; cerebral hemorrhage; cerebral hemorrhages: APOE
  disease cluster belonging to disease group cardiovascular (Genetic Association Database)
alcoholism; suicide: SLC6A4
  disease cluster belonging to disease group chemdependency (Genetic Association Database)
idiopathic infertility: GSTM1, GSTT1
  disease cluster belonging to disease group reproduction (Genetic Association Database)
subarachnoid hemorrhage; vasospasm, intracranial: APOE, COMT, NOS3
  disease cluster belonging to disease group cardiovascular (Genetic Association Database)
thromboembolism, venous; homocysteine; thromboembolism, arterial: F5, FGB, MTHFR
  disease cluster belonging to disease group cardiovascular (Genetic Association Database)
brain ischemia; intracranial arterial diseases; stroke: ACE, F2, F5, MTHFR, NOS3
  disease cluster belonging to disease group cardiovascular (Genetic Association Database)
preeclampsia; hypertension, pregnancy induced; eclampsia: MMP1
  disease cluster belonging to disease group other (Genetic Association Database)
diabetes, type 2; insulin; glucose; c-peptide; fatty acid: CAPN10
  disease cluster belonging to disease group metabolic (Genetic Association Database)
nephritis; purpura, schoenlein-henoch: VEGFA
  disease cluster belonging to disease group renal (Genetic Association Database)
chromosome breakage; leukemia, myelogenous, chronic, bcr-abl positive: BCR
  disease cluster belonging to disease group unknown (Genetic Association Database)
adenocarcinoma; lung neoplasms: EGFR, KRAS, TP53
  disease cluster belonging to disease group cancer (Genetic Association Database)
constriction, pathologic; crohn disease; crohn's disease; fibrosis: NOD2
  disease cluster belonging to disease group unknown (Genetic Association Database)
helicobacter infections; toxoplasmosis: CD14, TLR4
  disease cluster belonging to disease group infection (Genetic Association Database)
hepatitis c, chronic; substance-related disorders; viremia: HLA-C, HLA-DQB1, HLA-DRB1, KIR2DL3
  disease cluster belonging to disease group infection (Genetic Association Database)
dementia; hyperlipidemias: APOE
  disease cluster belonging to disease group psych (Genetic Association Database)
rheumatoid arthritis; crohn's disease; systemic lupus erythematosus: CD19
  disease cluster belonging to disease group immune (Genetic Association Database)
lupus erythematosus, systemic; pneumonia; systemic lupus erythematosus: FCGR2A, MBL2, TNF
  disease cluster belonging to disease group immune (Genetic Association Database)
aortic aneurysm, abdominal; inflammation: CCR5, HLA-DRB1
  disease cluster belonging to disease group cardiovascular (Genetic Association Database)
lupus erythematosus, systemic; raynaud disease: SOD2
  disease cluster belonging to disease group immune (Genetic Association Database)
autoimmune diseases; lymphoma; lymphoproliferative disorders; syndrome: FAS
  disease cluster belonging to disease group immune (Genetic Association Database)
adenocarcinoma; uterine cervical neoplasms: GSTM1, GSTT1, TP53
  disease cluster belonging to disease group cancer (Genetic Association Database)
prostate breast testicular and ovarian cancers: KLK10
  disease cluster belonging to disease group cancer (Genetic Association Database)
anoxia; blood coagulation disorders, inherited; heart defects, congenital; infection; polycythemia; postoperative complications; thrombosis: F2, F5, MTHFR
  disease cluster belonging to disease group infection (Genetic Association Database)
alcoholic liver disease: CD14
  disease cluster belonging to disease group chemdependency (Genetic Association Database)
gastrointestinal neoplasms; mouth neoplasms: HRAS
  disease cluster belonging to disease group cancer (Genetic Association Database)
